Compound: alfacalcidol
Species: Homo sapiens
Database: DSigDB
Evidence: text mining of abstracts

Genes named with it (5):
- CEACAM1 (CEA cell adhesion molecule 1): PMID 24426779, 22933162, 21902297, 20200930, 20069278
- MRS2 (magnesium transporter MRS2): PMID 24119718, 22413579, 22937298, 21333245, 23095209
- FGF23 (fibroblast growth factor 23): PMID 22140123, 22140123, 24031129, 22742720, 22742720, 25031893
- PTH (parathyroid hormone): PMID 20508384, 22322042, 24720409, 21401359, 24495277, 22933162
- VDR (vitamin D receptor): PMID 21187594, 22457088, 20586517, 24572452, 20200930, 24922787
